Organism: Homo sapiens
Source: GenCC gene-disease validity submissions

Genes (1):
- FGA (fibrinogen alpha chain): supportive (autosomal dominant, Orphanet) PMID:9389696

Disease: AFib amyloidosis
Identifier: MONDO:0019733
